Gene list: NCIH23
Species: Homo sapiens
Database: Harmonizome dataset CCLE Cell Line Gene Mutation Profiles
Set type: cell line
Association: gene-cell line associations by mutation of gene in cell line
Measurement: gene mutation by hybrid capture sequencing

Genes (173):
EP300 LRP1B FGFR3 PRKD1 HSP90B1 FZD1 NTSR1 CSMD3 PSIP1 GRK7 NCAM1 CLTCL1 TRAF6 SPP1 CREB3L2 BTK TLR4 TTN CHIC2 GMPS IRS1 GHR PML MIEN1 GUCY2F
TP53 MPPED2 MAP3K1 IL21R MAP4K4 DDR2 BRIP1 FN1 PRKAA2 FMN2 BMI1 MAPK14 GRIN2B OSR1 NPR1 MYCN MAGEB16 MAMDC4 TIAM1 CSF1R NIN PRKDC GRB2 DACH1 MSH3
ADAM17 GUCY2C EIF4G1 CACNB2 RPS6KL1 CATSPERB RAPGEF2 STK31 NOVA1 RET USP6 HEPH ILK SEPTIN5 STK36 ACKR3 CNTN1 AKAP12 TLK1 ADAMTS20 ADCK1 MCM4 RAD51B BMPR1B TRPM8
PAX3 NOTCH1 CRKL COL3A1 MYH1 PLAT EHBP1 FGFR2 BCL3 GRIA3 FLT3 KAT6B ADAM28 CEP43 EPHA6 NLRP3 STAG3 FOS STAT1 PDGFRA INPP5D DAPK3 PTPRT FSCB PMS2
PDGFA DNAH8 CNTN6 BCR MARK1 MYD88 BTRC NCOA3 ADGRG4 NCKIPSD MAP3K14 FBN1 HMMR NR1H2 STK25 INPP4B PDE4DIP ROR2 FANCI NFIA LRP2 ACACB CNTN5 ATM LAMA1
NR2F1 TSSK6 PPARA MTCL1 MAPK6 UNC79 FLI1 SMARCA4 PLD1 OR2L13 RIOK3 RPS6KB1 AAK1 GPC3 NPRL2 CHD1 ZAP70 PASK GLI3 EDN1 PCDH15 VEGFC TRIM33 TGFB2 MYLK
SDHB ING1 KLK7 LRRC7 DYRK1B PAPPA KRAS TCF21 ACACA KALRN TAF15 RECQL4 ACSL6 NUAK1 PKHD1 PPP3CA TOP2B TNF STK11 PPARD RIMS2 NUP214 NEK3
